Compound: GNF-PF-5618
Species: Homo sapiens
Database: Probes & Drugs

Targets (5):
- CHRM1 (cholinergic receptor muscarinic 1): cellular pActivity 6.0
- CHRM2 (cholinergic receptor muscarinic 2): cellular pActivity 5.98
- CHRM3 (cholinergic receptor muscarinic 3): cellular pActivity 6.54
- CHRM4 (cholinergic receptor muscarinic 4): cellular pActivity 6.42
- CHRM5 (cholinergic receptor muscarinic 5): cellular pActivity 5.86
